Phenotype: GABA synaptic transmission variant
Species: Caenorhabditis elegans
Database: WormBase phenotype annotations
Description: Animals exhibit variations in the process of GABA neurotransmitter-based communication from a neuron to a target cell across a synapse compared to control.
Identifier: WBPhenotype:0000655
Parent terms: is a synaptic transmission variant

Genes whose perturbation gives this phenotype (9):
- acr-2 (Acetylcholine receptor subunit beta-type acr-2): (allele) WBPaper00038410
- dbl-1 (Protein dbl-1): (allele) WBPaper00031872
- emb-27 (Cell division cycle protein 16 homolog): (allele) WBPaper00044582
- irx-1 (Putative iroquois-class homeodomain protein irx-1): (RNAi) WBPaper00040363
- npr-1 (Neuropeptide receptor npr-1): (allele) WBPaper00031872
- sek-1 (Dual specificity mitogen-activated protein kinase kinase sek-1): (allele) WBPaper00031872
- unc-43 (Calcium/calmodulin-dependent protein kinase II association-domain domain-containing protein;Calcium/calmodulin-dependent protein kinase type II): (allele) WBPaper00031872
- unc-47 (Vesicular GABA transporter): (allele) WBPaper00002911
- unc-55 (Nuclear hormone receptor unc-55): (allele) WBPaper00040787
